Droxidopa
Homo sapiens, Harmonizome dataset DrugBank Drug Targets

A serine derivative that is L-serine substituted at the beta-position by a 3,4-dihydroxyphenyl group. A prodrug for noradrenalone, it is used for treatment of neurogenic orthostatic hypotension (Chemical Entities of Biological Interest Ontology, CHEBI_31524)

Link: http://www.drugbank.ca/drugs/DB06262
Set type: drug
Association: protein-drug associations by manual literature curation
Measurement: association by literature curation

Genes (13):
- ADRA1A (adrenoceptor alpha 1A)
- ADRA1B (adrenoceptor alpha 1B)
- ADRA1D (adrenoceptor alpha 1D)
- ADRA2A (adrenoceptor alpha 2A)
- ADRA2B (adrenoceptor alpha 2B)
- ADRA2C (adrenoceptor alpha 2C)
- ADRB1 (adrenoceptor beta 1)
- ADRB2 (adrenoceptor beta 2)
- ADRB3 (adrenoceptor beta 3)
- DDC (dopa decarboxylase)
- PAH (phenylalanine hydroxylase)
- SLC16A10 (solute carrier family 16 member 10)
- SLC6A2 (solute carrier family 6 member 2)
